Curated gene-disease associations, DisGeNET
Organism: Homo sapiens
Each line gives the genes, then the name.

IMPDH1 -> LEBER CONGENITAL AMAUROSIS 11
RD3 -> LEBER CONGENITAL AMAUROSIS 12 (disorder)
RDH12 -> LEBER CONGENITAL AMAUROSIS 13
TULP1 -> LEBER CONGENITAL AMAUROSIS 15
KCNJ13 -> LEBER CONGENITAL AMAUROSIS 16
GDF6 -> LEBER CONGENITAL AMAUROSIS 17
SPATA7 -> LEBER CONGENITAL AMAUROSIS 3 (disorder)
LCA5 -> LEBER CONGENITAL AMAUROSIS 5
RPGRIP1 -> LEBER CONGENITAL AMAUROSIS 6 (disorder)
CRX -> LEBER CONGENITAL AMAUROSIS 7
CRB1 -> LEBER CONGENITAL AMAUROSIS 8
NMNAT1, RPE65, LRAT -> LEBER CONGENITAL AMAUROSIS 9 (disorder)
TUBB4B -> LEBER CONGENITAL AMAUROSIS WITH EARLY-ONSET DEAFNESS
RPE65 -> LEBER CONGENITAL AMAUROSIS, TYPE II (disorder)
ND6, ND4 -> LEBER OPTIC ATROPHY AND DYSTONIA
MYBPC3 -> LEFT VENTRICULAR NONCOMPACTION 10
ACTC1 -> LEFT VENTRICULAR NONCOMPACTION 4
MYH7 -> LEFT VENTRICULAR NONCOMPACTION 5
MIB1 -> LEFT VENTRICULAR NONCOMPACTION 7
PRDM16 -> LEFT VENTRICULAR NONCOMPACTION 8
RAF1 -> LEOPARD SYNDROME 2
BRAF -> LEOPARD SYNDROME 3
PRKN -> LEPROSY, SUSCEPTIBILITY TO, 2
LEP -> LEPTIN DEFICIENCY OR DYSFUNCTION
LEPR -> LEPTIN RECEPTOR DEFICIENCY
PIP5K1C, MYBPC1 -> LETHAL CONGENITAL CONTRACTURAL SYNDROME 3
GLE1 -> LETHAL CONGENITAL CONTRACTURE SYNDROME 1
NEK9 -> LETHAL CONGENITAL CONTRACTURE SYNDROME 10
GLDN -> LETHAL CONGENITAL CONTRACTURE SYNDROME 11
MYBPC1 -> LETHAL CONGENITAL CONTRACTURE SYNDROME 4
DNM2 -> LETHAL CONGENITAL CONTRACTURE SYNDROME 5
ZBTB42 -> LETHAL CONGENITAL CONTRACTURE SYNDROME 6
CNTNAP1 -> LETHAL CONGENITAL CONTRACTURE SYNDROME 7
ADCY6 -> LETHAL CONGENITAL CONTRACTURE SYNDROME 8
ADGRG6 -> LETHAL CONGENITAL CONTRACTURE SYNDROME 9
PLEKHG2 -> LEUKODYSTROPHY AND ACQUIRED MICROCEPHALY WITH OR WITHOUT DYSTONIA
PYCR2 -> LEUKODYSTROPHY, HYPOMYELINATING, 10
POLR1C -> LEUKODYSTROPHY, HYPOMYELINATING, 11
VPS11 -> LEUKODYSTROPHY, HYPOMYELINATING, 12
HIKESHI -> LEUKODYSTROPHY, HYPOMYELINATING, 13
